Organism: Rattus norvegicus
Source: Rat Genome Database disease ontology annotations
Evidence codes: ISO sequence orthology; ISS sequence or structural similarity

Genes annotated directly (1):
- Hmgcs2 (3-hydroxy-3-methylglutaryl-CoA synthase 2): ISO from CTD; ISO from OMIM; ISO from ClinVar PMID:11228257; 1 more

Disease: HMG-CoA synthase 2 deficiency
An amino acid metabolic disorder that is characterized clinically by episodes of decompensation (often associated with gastroenteritis or fasting) that present with vomiting, lethargy, hepatomegaly, non ketotic hypoglycemia and, in rare cases, coma and that has material basis in mutation in the HMGCS2 gene on chromosome 1p12.
Identifier: DOID:0081168
Synonyms: 3-Hydroxy-3-Methylglutaryl-CoA Synthase 2 Deficiency; 3-HYDROXY-3-METHYLGLUTARYL-COA SYNTHASE DEFICIENCY; HMGCS2D; HMGCS2 Deficiency; MITOCHONDRIAL 3-HYDROXY-3-METHYLGLUTARYL-COA SYNTHASE DEFICIENCY; Mitochondrial HMG-CoA Synthase Deficiency
Parent terms: is a autosomal recessive disease; is a mitochondrial metabolism disease; is a amino acid metabolic disorder; is a hypoglycemia
